GO term: chromosome separation
Species: Saccharomyces cerevisiae S288C
Database: Gene Ontology annotations
Description: The cell cycle process in which paired chromosomes are detached from each other. Chromosome separation begins with the release of cohesin complexes from chromosomes; in budding yeast, this includes the cleavage of cohesin complexes along the chromosome arms, followed by the separation of the centromeric regions. Chromosome separation also includes formation of chromatid axes mediated by condensins, and ends with the disentangling of inter-sister catenation catalyzed by topoisomerase II (topo II).
Identifier: GO:0051304
Parent terms: is a cell cycle process; part of chromosome segregation
Child terms with annotated genes: mitotic sister chromatid separation (2); meiotic chromosome separation (5)
Aspect: biological process
Evidence codes: IDA direct assay; IMP mutant phenotype

Genes annotated directly (2):
- SMC5 (DNA repair ATPase SMC5): involved in, IMP PMID:15793567
- SMC6 (DNA repair protein SMC6): involved in, IMP PMID:15793567

Complexes and other annotated entities (1):
- SMC5-SMC6 SUMO ligase complex: involved in, IDA PMID:34191293

Further genes annotated to more specific terms (5):
YCG1, ESP1, SGO1, PDS1, YCS4
